Gene list: vocalization behavior
Species: Homo sapiens
Database: Harmonizome dataset GO Biological Process Annotations 2015
Description: The behavior in which an organism produces sounds by a mechanism involving its respiratory system. (Gene Ontology, GO_0071625)
Link: http://amigo.geneontology.org/amigo/term/GO:0071625
Set type: biological process

Genes (13):
- CNTNAP2 (contactin associated protein 2)
- NLGN4X (neuroligin 4 X-linked)
- MYH14 (myosin heavy chain 14)
- NRXN1 (neurexin 1)
- NRXN2 (neurexin 2)
- NLGN3 (neuroligin 3)
- SHANK2 (SH3 and multiple ankyrin repeat domains 2)
- SHANK3 (SH3 and multiple ankyrin repeat domains 3)
- NLGN4Y (neuroligin 4 Y-linked)
- SRPX2 (sushi repeat containing protein X-linked 2)
- DLG4 (discs large MAGUK scaffold protein 4)
- SHANK1 (SH3 and multiple ankyrin repeat domains 1)
- NRXN3 (neurexin 3)
